autosomal recessive nonsyndromic deafness 109
Homo sapiens, Alliance of Genome Resources disease annotations

An autosomal recessive nonsyndromic deafness characterized by bilateral congenital severe to profound sensorineural hearing loss and vestibular dysplasia without balance or movement issues that has material basis in homozygous or compound heterozygous mutation in the ESRP1 gene on chromosome 8q22.1.

Identifier: DOID:0111639
Synonyms: autosomal recessive deafness-109; DFNB109; ESRP1-related condition; HEARING LOSS, AUTOSOMAL RECESSIVE 109
Parent terms: is a autosomal recessive nonsyndromic deafness
Evidence codes: IAGP association of genotype and phenotype

Associated genes (1):
- ESRP1 (epithelial splicing regulatory protein 1): implicated, IAGP
